# hsa-miR-3685

Organism: Homo sapiens
Source: Harmonizome dataset TargetScan Predicted Conserved microRNA Targets
Set type: microRNA
Association: target gene-microRNA associations predicted using conserved miRNA seed sequences
Measurement: association by computational motif search

Genes (278):
CCDC140, S1PR5, HTR2C, EBF2, PORCN, SLC25A3, HIRA, ST18, SORBS1, SNX18, BAZ1A, FGD6, ZFP14, SETD7, TEX15, ZNF629, SP4, PEX5, ZFAND5, SNAP29, ZC3H11A, ULK2, DARS1, GOLM1, HNRNPK,
EDIL3, KLHDC10, XIAP, LGI2, ZNF226, RASGEF1B, COLEC12, TAF7, ASGR2, RFX7, KCTD1, RNPS1, MATN3, HMGXB3, PRC1, TET2, ODF1, RERE, NOVA1, TPD52L3, CDC14B, IRAK3, ARHGEF33, OSBPL10, POLR1D,
DENND1B, TLK2, METTL9, STX7, WASHC4, LRRC2, IRAG1, NEK6, APPBP2, TAPBPL, REEP5, EPB41L4B, CEP350, STX3, PICALM, TOB2, OXR1, SENP1, SDK1, UNK, ACSS2, SLITRK3, SH2B3, ATP1A1, CTSB,
BACH2, MTFR1L, HDAC5, MTMR9, PHLDA1, ZFHX3, VGLL4, LIN28A, GNAI3, ENPP4, KDSR, HM13, ANGPTL2, HSPA5, CREBRF, EMB, CCDC6, ACVR1B, SLC25A20, HDGF, COL6A3, ANKRD52, NUP50, NCBP3, ESRP2,
HNRNPF, CITED2, PGAP1, KAT7, ACSL3, STXBP5L, PCGF2, AHRR, ABLIM3, C3orf70, FMR1, ANP32E, UBAP2L, ENTREP2, TIMP3, ARK2N, SNRNP27, MYORG, PARM1, CSAD, POMC, SPATS2, TOR1AIP2, SYT14, HIPK1,
ZYG11B, TYW3, SAV1, SPATS2L, ADARB1, BICRAL, TAF1, PXYLP1, FXR1, SSX2IP, BAG4, ZRANB1, GTF3C2, YAF2, EPC2, SRGAP3, MYO1C, HOOK3, PCYOX1, NSG2, BTG1, SBF2, KIAA1191, SLAIN2, LRCH1,
HADHB, KHDRBS2, GID8, DYNLL2, SAMD12, F2R, TRIM36, BIRC6, INTS6, RHBDL3, SMG1, MRE11, TENM1, OSBPL9, CISD1, EOGT, UNC5C, RCAN2, DCLK1, KIAA0232, ARHGEF6, PIP4K2B, SERTAD2, LMTK2, RBM18,
ACTN1, PIP4P1, SLC30A4, SFXN2, PRR12, SAMD4A, DUSP3, ADAMTS19, BFAR, LNPK, FOXP2, WDR26, FAM199X, MOB1B, CFAP91, ZFHX4, TNRC6C, CDON, CD28, UACA, TCF4, FRMPD4, YIPF5, LIFR, POU2F1,
MED1, THSD4, DACH1, LDLRAD3, RGS3, MDM4, TENT5C, XYLT1, MED15, UNC5B, GRSF1, SPART, ACVR2B, ZIC1, HIC2, USP13, TRAF3, CREB3L2, SCARA3, BCL11A, MYSM1, SLC7A11, PAPOLG, RGS7BP, GPR173,
DNM3, PIP4K2A, ANKRD50, PALS1, CD93, GDAP2, ATXN7L1, HECTD4, CLMN, ATG7, TRPS1, FAM135B, CTDSPL2, CPEB3, TNPO1, MAPK1, PARVA, ZNF697, CREBZF, AAK1, SYNGAP1, NFAT5, RAB22A, EAF1, KPNA4,
SEPTIN3, HLF, GSK3B, SP1, TET3, ZNF148, CBX5, SPRED1, RBFOX2, AGPS, RASAL2, SEC14L2, ZMIZ1, OPHN1, ZNF652, RAB8B, TLCD2, GK5, TAP2, MTDH, TNRC6B, THAP2, RBBP4, TRIQK, ZNF592,
VPS53, TBL1XR1, LUZP1

Link: http://www.targetscan.org/cgi-bin/targetscan/vert_70/targetscan.cgi?mirg=hsa-miR-3685
